Curated Gene Ontology annotations of one organism
Evidence codes: IDA direct assay

hydroquinone:oxygen oxidoreductase activity (molecular function, GO:0052716)
- C0HJB2 (Laccase): enables, IDA

extracellular region (cellular component, GO:0005576)
- C0HJB2: located in, IDA

lignin catabolic process (biological process, GO:0046274)
- C0HJB2: involved in, IDA

Organism: Sanghuangporus baumii
